Pathway: L-dopachrome biosynthesis
Species: Homo sapiens
Database: HumanCyc, ConsensusPathDB

Genes (1):
- TYR (tyrosinase)
